microRNA set: GO0004767 sphingomyelin phosphodiesterase activity
Species: Mus musculus
Database: miEAA, miRWalk GO mature

microRNAs (1):
mmu-miR-7b-5p
